HMGA2 (high mobility group AT-hook 2)
Homo sapiens, ChEA3 tissue library, innate immunity

Content: genes co-expressed with the factor in samples of this tissue

Co-expressed genes (300):
GATA4, NID2, KRT8, HAPLN1, ARSI, KRT18, BNC1, LRRN4, TAGLN, PAPPA, TFPI2, TEK, KRT19, HOXC8, TBX3, DSC3, PITX2, PEAR1, GPR87, NPPB, TSPAN8, GDF6, ADAMTS19, HSPB8, MAGEA2B,
FOXC2, TYRP1, KRT7, HOXB9, TMEM200A, CPA4, NKX2-5, BDKRB1, HOXD10, ACTA2, MYRF, CCN1, SERPINE1, CHSY3, TBX2, COLEC10, AADAC, FOXL1, PXDN, ITGA2, ADGRL4, CNN1, SERPINH1, JPH2, PHLDB2,
LUM, FBLIM1, EVA1A, MYOCD, RGS5, ADAMTS12, GDF2, IL33, KISS1, KDELR3, NRK, ADAMTS1, DKK1, NNMT, ITGA1, ADGRG6, FRMD6, MFGE8, FOXD1, HAND1, FSHR, PARVA, GPX8, TRABD2B, CREB3L1,
VEGFC, SERTM2, NPNT, GKN1, ANXA10, HOXD9, CHRM2, LOX, MYL7, SSTR1, KRTAP2-3, MYCT1, RP11-411G2.1, SLCO2A1, AC004231.7, PRSS35, ACTG2, KDR, NTF3, DLC1, TBX18, CDH11, GATA6, GPC6, TRIM55,
SLC22A3, THSD1, MCFD2, IL11, MYL9, SHC1, FKBP10, SOD3, ZSWIM5P3, COL18A1, CTHRC1, HOXC6, ADAMTS9, SRPX2, NT5E, PRKCA, RP11-415I12.2, CDH5, MAGEA2, AJUBA, EGFLAM, IGFBP3, SACK1B, BMP4, TPM1,
SOX17, DSP, ANKRD1, CCDC80, ARSJ, CPZ, RSPO3, MSRB3, S100A16, MYOZ2, LMCD1, OR10Y1P, OR51B4, MAGEA3, RAB11FIP5, LOXL2, ACTC1, AQP1, MAB21L2, SPRR2F, KRT8P8, CCN2, HOXC9, IKBIP, CRLS1,
RAB27B, TGFB1I1, MFAP5, SYDE1, TBX20, EFEMP2, LAYN, CD248, GNG11, TBX15, HAND2, SH2D4A, FBLN2, IGF2BP1, PRDX6, FDCSP, IGF2BP3, MXRA8, WWC2, CAVIN1, FLT1, HOXD13, MYLK, OSMR, FKBP14,
GULP1, ITGB1, PRSS23, HSPG2, LRRC4, RPL29P19, WNT2, NTS, TMPRSS11E, LRIG3, BMP2, PHOX2A, LMO7, ROR2, SLC7A2, IGFBP7, NID1, SCARF2, LAMB1, ARF4, TPM2, PTPRH, RSPO4, MMRN2, RP11-468N14.6,
TMIGD3, MICAL2, USP53, RP11-1059L18.1, MEST, MTUS1, VTN, APCDD1L, IL6ST, ERRFI1, DCBLD2, CALD1, PCDHGA11, PTPRK, F2RL2, RP11-468N14.7, BMP10, CCND1, NGF, FHL2, LAMC2, LIN28B, SLC39A14, GPR176, ODAM,
SPRY4, LIMS4, SASH1, POSTN, DUSP9, LAMC1, MFAP2, PTPN14, FILIP1L, TRNP1, SEMA4C, HOXD11, RECK, PKDCC, FERMT1, P3H1, FLNC, CACNG6, HEG1, MGARP, DIAPH3, PYGL, RGS4, SPATA9, RAI14,
CCN4, JPH1, ITGA11, RP11-27G13.4, THY1, TTC4P1, BDNF, CFH, FGF2, IGF2, LMOD1, MCAM, P3H3, ANLN, TRAM2, MEIOB, LURAP1L, EI24, PCDH12, PLOD2, SEPTIN8, SYNPO2, DCBLD1, RP11-64D22.5, PPFIBP1,
UBD, CKAP4, KDELR2, SLC22A31, NRG1, RP11-359E7.3, MEIS2, BMPER, TMTC1, LCN1, SNAI2, SERPINE2, IL32, FERMT2, SQLE, JCAD, CLMP, CFL2, DYNLT5, NOMO2, NXPE2, MTHFD1L, KIRREL1, FSTL1, BTG4
